# BOK

Organism: Homo sapiens
Source: miEAA, NPInter mature

microRNAs (6):
hsa-miR-556-3p hsa-miR-331-3p hsa-miR-769-3p hsa-miR-194-3p hsa-miR-425-3p hsa-miR-450b-3p
